# Bach2 (BTB and CNC homology, basic leucine zipper transcription factor 2) (part 5 of 5)

Organism: Mus musculus
Source: UniBind robust binding sites
Method: ChIP-seq peaks with a well-placed motif match, within 1000 bases of a transcription start site; from most of the collection's experiments

Genes with a site, most supported first, continued:
Prkg1, Asah2, Minpp1, Gm54639, Papss2, Htr7, Gm47735, Gm9042, ENSMUSG00000114235, A330032B11Rik, Myof, Plce1, Tbc1d12, Gm27042, Tctn3, Entpd1, Slit1, Frat2, Morn4, Pi4k2a, Avpi1, Loxl4, Pyroxd2, Cnnm1, Gm47936,
Entpd7, 4933403J19Rik, Cwf19l1, Hif1an, Pax2, 1700039E22Rik, 4930414N06Rik, Sema4g, Lzts2, Tlx1, Lbx1, Fgf8, Kcnip2, Gm6813, Gbf1, Psd, Wbp1l, Borcs7, As3mt, Gm50431, Pcgf6, Gm55328, Stn1, Cfap58, Sorcs3,
ENSMUSG00000118369, Smndc1, ENSMUSG00000117768, 4833407H14Rik, Gm50402, Shoc2, Bbip1, Atrnl1, Gfra1, Vax1, Slc18a2, Gm29261, Gm50440, Emx2, Emx2os, Prlhr, Nanos1, Dennd10, Prdx3, ENSMUSG00000117951, Nmt2, Dclre1c, Gm13183, Frmd4a, Ccdc3,
Upf2, Echdc3, Usp6nl, ENSMUSG00000118578, Gm13219, Gata3, Gm13256, Gm23608, Atp5f1c, Kin, Sfmbt2, Gm13261, ENSMUSG00000083900, Gm36932, Gm37520, Il2ra, Itga8, Mindy3, C1ql3, ENSMUSG00000083070, Dnajc1, Commd3, 4930447M23Rik, Ptf1aos, ENSMUSG00000056329,
Arhgap21, Gm13375, ENSMUSG00000089576, Enkur, Thnsl1, Apbb1ip, Acbd5, ENSMUSG00000081648, Spopl, Cacna1b, Dph7, Gm13370, Gm38287, Tor4a, Nelfb, Slc34a3, Ndor1, Tmem203, Entpd2, Npdc1, Edf1, Phpt1, Lhx3, Gm27196, Inpp5e,
Mir126a, Mir126b, Snora17, Snhg7os, Surf6, Surf2, Surf1, Rexo4, Brd3, Ppp1r26, Gfi1b, Spaca9, Barhl1, Med27, Mir219a-2, Mir219b, Cercam, Odf2, Tbc1d13, Phyhd1, Sh3glb2, Miga2, Crat, Ptpa, Cstad,
Gm32316, 1700001O22Rik, Ntmt1, Prrx2, Gpr107, D330023K18Rik, Hmcn2, Ass1, Fubp3, Lamc3, Prrc2b, Slc25a25, Naif1, Mir8093, Cdk9, Mir2861, Mir3960, Sh2d3c, 6330409D20Rik, Ttc16, Ptrh1, Angptl2, Mvb12b, Rab14, Glt6d2,
Lhx6, ENSMUSG00000087187, Gm44063, Dennd1a, Lhx2, ENSMUSG00000095278, Nr5a1, ENSMUSG00000087164, ENSMUSG00000082508, Mir181a-2, Gm13474, Scai, Vmn2r-ps2, Gm25338, Arl6ip6, Prpf40a, Rprm, ENSMUSG00000084938, 4930555B11Rik, Cytip, Gm13546, Ccdc148, Tbr1, Dpp4, Scn1a,
ENSMUSG00000085386, Stk39, Gm37747, Dhrs9, Erich2, Erich2os, Gm13632, Cybrd1, Slc25a12, Rapgef4, ENSMUSG00000092851, Sp3, Ola1, Sp9, Chn1, Atf2, Evx2, Hoxd13, Hoxd11, Hoxd9, Gm28793, Hoxd8, ENSMUSG00000052371, Hoxd3, Gm28230,
Hoxd4, ENSMUSG00000085015, ENSMUSG00000082152, Ift70b, Fkbp7, Plekha3, Zfp385b, Cerkl, Pde1a, Dnajc10, Frzb, Gm13686, Itgav, ENSMUSG00000081801, Tfpi, Gm52948, Zdhhc5, Ube2l6, Timm10, Or4a69, Or4c10, Or4c126, Or4c127, Or4c52, Or4c3,
Or4x11, Or4c3d, Ptprj, C1qtnf4, Ddb2, ENSMUSG00000075036, Phf21a, ENSMUSG00000083951, Large2, Mapk8ip1, 4631405J19Rik, Prdm11, ENSMUSG00000075020, Gm10800, Rag2, ENSMUSG00000085110, Gm13996, Caprin1, ENSMUSG00000076233, Gm13876, ENSMUSG00000082379, Wt1, Wt1os, Them7, Rcn1,
Elp4, Immp1l, Dnajc24, ENSMUSG00000074981, Mpped2, Mettl15, Bdnf, Emc4, D330050G23Rik, ENSMUSG00000099470, Fam98b, Rasgrp1, Eif2ak4, Pak6, Ankrd63, Rpusd2, Rad51, Rmdn3, Tyro3, Mga, Tmem87a, Ganc, Capn3, Stard9, AV039307,
Ttbk2, Tmem62, ENSMUSG00000105465, Hypk, Serinc4, Mfap1b, Eif3j1, ENSMUSG00000104603, B2m, ENSMUSG00000081219, Sema6d, Ctxn2, Fbn1, ENSMUSG00000053615, Dtwd1, Fam227b, Sppl2a, Ap4e1, Snrnp200, 1810024B03Rik, Adra2b, Gm52974, Prom2, Mrps5, Zfp661,
Mal, Mall, ENSMUSG00000093203, Bcl2l11, Gm14009, Gm29010, ENSMUSG00000109931, Fbln7, Polr1b, Gm14029, Gm25703, Idh3b, Lzts3, Itpa, Atrn, ENSMUSG00000085566, Mir6973b, Adissp, ENSMUSG00000087405, Mavs, ENSMUSG00000082044, Gm22902, Adra1d, Gm39938, Lamr1-ps1,
Fermt1, Bmp2, Tmx4, Plcb1, Gm14210, Ankef1, Jag1, Btbd3, ENSMUSG00000085071, Flrt3, Kif16bos, Bfsp1, Polr3f, Dzank1, Sec23b, Sstr4, Thbd, Cstdc2, Syndig1, ENSMUSG00000074737, Vsx1, Entpd6, Gm14142, Sdcbp2, Snph,
Psmf1, Rspo4, Mir1953, Slc52a3, Scrt2, Tcf15, 6820408C15Rik, Zcchc3, Id1, Foxs1, Xkr7, Hck, Nol4l, Bpifb4, Snta1, Actl10, Eif2s2, Uqcc1, Cep250, Ergic3, 6430550D23Rik, Cpne1, Rbm12, Gm28036, Gm14173,
ENSMUSG00000076230, Dlgap4, Gm14169, 4930405A21Rik, Gm37790, Samhd1, Tti1, Rprd1b, Gm20412, Tgm2, Mir7685, Gm25129, ENSMUSG00000093040, Emilin3, Chd6, Gm45447, Ptprt, 9430021M05Rik, L3mbtl1, Mybl2, Tomm34, Stk4, Sdc4, Ctsa, Neurl2,
Slc12a5, Cdh22, Ocstamp, ENSMUSG00000085274, Gm11461, ENSMUSG00000085618, ENSMUSG00000088926, Stau1, Ddx27, Ptgis, ENSMUSG00000085914, Gm20431, Peds1, ENSMUSG00000092849, Gm14237, Sall4, Gm14261, Zfp217, Cass4, Rtf2, LOC118568483, Tfap2c, Spo11, Pmepa1, Pmepa1os,
Vapb, Stx16, Npepl1, ENSMUSG00000098342, ENSMUSG00000098535, Ctsz, Edn3, Gm14305, Gm14325, Gm14326, Ppp1r3d, Fam217b, Cdh4, Hrh3, B230312C02Rik, Ntsr1, Col9a3, Tcfl5, Bhlhe23, Mir124a-3, Chrna4, Gmeb2, Rtel1, Zgpat, Arfrp1,
ENSMUSG00000098307, Zc2hc1a, Il7, Gm16685, Gm5841, Hey1, Gm38335, Fabp9, Gm37389, Ca13, Gyg1, Gm43671, Gm43672, Gm37136, Nlgn1, ENSMUSG00000074664, Ect2, 1700125G22Rik, Gm43345, Tnfsf10, Ghsr, Fndc3b, Pld1, Gm33051, ENSMUSG00000065361,
ENSMUSG00000102505, Mir7008, Cldn11, 1700017M07Rik, Atp11b, ENSMUSG00000106096, Bbs7, Fgf2, ENSMUSG00000054779, ENSMUSG00000105359, Ankrd50, Slc25a31, ENSMUSG00000103843, Noct, 4930577N17Rik, Gm5103, Gm38200, Setd7, Gm37229, Gm30173, Gm20750, Lhfpl6, Gm42901, Nhlrc3, Proser1,
Frem2, Smad9, Dclk1, Wwtr1, Gm37488, Gm38326, Mme, Plch1, Slc33a1, Gm26850, Lekr1, Ptx3, Shox2, Gfm1, Platr10, ENSMUSG00000037096, Ctso, Gucy1b1, Gucy1a1, Map9, Mnd1, Tmem154, Sh3d19, Cd1d2, Ntrk1,
ENSMUSG00000097428, ENSMUSG00000092876, Mir3093, Gm3764, Mir9-1, Glmp, Smg5, Pmf1, Gm37584, Ubqln4, Lamtor2, Syt11, ENSMUSG00000078684, Rusc1, Hcn3, Entrep3, Dpm3, ENSMUSG00000086389, Gm15417, Flad1, Cks1b, Shc1, She, Hax1, Gm19710,
Rab13, Ints3, Npr1, S100a4, Snx27, Selenbp1, Pi4kb, Zfp687, Gm16740, Gm128, Prune1, Cers2, ENSMUSG00000093424, Setdb1, Ctsk, Hormad1, Golph3l, Gm42671, Ensa, Mir7014, Ecm1, Mrps21, C920021L13Rik, BC028528, Aph1a,
Vps45, H2bc21, H2ac19, H3c15, Gm20632, ENSMUSG00000106587, H2ac18, Gm20634, Gm20633, H3c14, ENSMUSG00000105610, H3c13, Gm42743, Gm20628, H2bc18, Fcgr1, ENSMUSG00000095701, ENSMUSG00000094812, Pias3, Gm22581, Gm42783, Gm24435, Acp6, Bcl9, Sec22b,
Gm15999, Gm5544, Zfp697, Tbx15, Gm42869, ENSMUSG00000106227, Cd101, Cd2, Tshb, Gm27024, Gm25009, Hipk1, ENSMUSG00000084760, Rsbn1, ENSMUSG00000104973, Gm29560, Ppm1j, Wnt2b, Cttnbp2nl, Inka2, Rap1a, ENSMUSG00000104835, ENSMUSG00000000562, ENSMUSG00000074344, Wdr77,
Gm42890, 2010016I18Rik, Lrif1, Alx3, ENSMUSG00000106426, Gstm4, Gm12500, Gnai3, Cyb561d1, Atxn7l2, Sars1, Cfap276, Elapor1, Gm43435, Taf13, Wdr47, Gpsm2, Gm43097, Henmt1, ENSMUSG00000051638, Eeig2, Ntng1, Prmt6, ENSMUSG00000105509, Gm9889,
Dph5, A930005H10Rik, Cdc14a, Lrrc39, Sass6, Trmt13, Gm42893, Gm42457, Gm29736, Rwdd3, Gm42928, Gm4610, Arln, 4933405D12Rik, Ugt8a, Gm43011, Ank2, Ap1ar, Gm43653, ENSMUSG00000105550, Gm43652, Fam241a, 6330410L21Rik, Gm22322, 4933401H06Rik,
Gm9408, Gm42610, Gm19708, Gm43724, Unc5c, ENSMUSG00000089737, Bmpr1b, Gbp5, ENSMUSG00000105671, 4930519L02Rik, Gm24728, Selenof, Hs2st1, Lpar3, Ssx2ip, ENSMUSG00000105797, Nexn, Miga1, Ak5, Pigk, St6galnac3, Msh4, Gm24494, Mir186, Ankrd13c,
Lrrc7, ENSMUSG00000088790, Lyn, ENSMUSG00000055216, Fam110b, Ubxn2b, ENSMUSG00000085558, ENSMUSG00000084215, Cfap418, ENSMUSG00000106355, Ints8, Cdh17, ENSMUSG00000080663, ENSMUSG00000085027, Triqk, Runx1t1, Gm11837, Necab1, Calb1, Nbn, Osgin2, Gm11874, Ttpa, Faxc, Pou3f2,
ENSMUSG00000046219, Gm11906, Fut9, Gm11915, Gm11929, Casp8ap2, Btf3-ps8, Srsf12, Cfap206, Smim8, Zfp292, Aptx, Bag1, Chmp5, Gm23090, Enho, Gm12406, Gm12405, Arid3c, Sigmar1, Dnajb5, Pigo, ENSMUSG00000096974, Atp8b5, Cd72,
Tpm2, Tln1, Creb3, Gba2, Rgp1, Npr2, ENSMUSG00000092675, Fam221b, Tmem8b, ENSMUSG00000099252, Ccin, ENSMUSG00000086211, 5730488B01Rik, Tomm5, ENSMUSG00000093185, Gm829, Tmod1, Xpa, Foxe1, Tbc1d2, Gabbr2, Gm568, Anks6, ENSMUSG00000087500, Tmeff1,
Grin3a, ENSMUSG00000083735, Fktn, n-R5s185, ENSMUSG00000084144, Gm12506, Tmem245, Frrs1l, Epb41l4b, Pakap, Ptgr1, Gng10, Ugcg, Hsdl2, ENSMUSG00000073843, Zfp37, Alad, Pole3, 4933430I17Rik, Col27a1, Orm3, Akna, Rasef, ENSMUSG00000085034, Lurap1l,
Mpdz, Nfib, Snapc3, Bnc2, Sh3gl2, Haus6, Slc24a2, Mir491, Gm13273, Gm13286, ENSMUSG00000086074, ENSMUSG00000054351, Gm49890, Gm49891, Dmrta1, ENSMUSG00000084624, Gm28096, Hook1, 9530080O11Rik, ENSMUSG00000085710, Patj, Itgb3bp, Cachd1, Raver2, Gm24468,
Ak4, Leprot, Gm12709, Dab1, Tmem61, Ttc22, Pars2, Acot11, Cdcp2, Lrrc42, Ift25, Ndc1, Glis1, ENSMUSG00000092723, Podn, Zyg11b, Coa7, Gm12737, Rab3b, Calr4, Ttc39a, Ttc39aos1, Trabd2b, Gm12830, ENSMUSG00000085323,
Foxd2os, Cmpk1, Tmem275, Nsun4, ENSMUSG00000028700, Ccdc17, C530005A16Rik, Mutyh, Toe1, Zswim5, Urod, ENSMUSG00000070834, Kif2c, Tmem53, Armh1, Rnf220, Dph2, Med8, Szt2, ENSMUSG00000086683, Ccdc30, Rimkla, Gm8439, Kcnq4, Col9a2,
Ppt1, Cap1, Mycl, Bmp8b, Ppie, Hpcal4, Gm22154, Macf1, 1700021L23Rik, Mtf1, Gm12931, Ago4, Clspn, AU040320, Ncdn, Sfpq, Zmym1, Dlgap3, Gjb3, Csmd2, Ak2, Tmem54, Fndc5, Sync, Lck,
Iqcc, Ccdc28b, Txlna, Gm12967, ENSMUSG00000099322, ENSMUSG00000073753, Gm23845, Col16a1, ENSMUSG00000085517, Hcrtr1, Nkain1, Sdc3, ENSMUSG00000084869, ENSMUSG00000077323, Gm28872, Snora44, ENSMUSG00000064949, ENSMUSG00000080615, Atp5if1, Gm12999, Ptafr, Gpatch3, Sfn, Zdhhc18, Gm25270,
Lin28a, Gm13061, Slc30a2, Pafah2, Paqr7, Syf2, Ncmap, Ifnlr1, Gm13006, Cnr2, Hmgcl, Lypla2, Id3, Asap3, Zfp46, Hnrnpr, C1qc, ENSMUSG00000101493, Usp48, Rap1gap, Rap1gapos, Ece1, ENSMUSG00000078519, Sh2d5, Kif17,
Pink1, ENSMUSG00000098364, Otud3, Htr6, ENSMUSG00000110296, Nbl1, ENSMUSG00000087943, ENSMUSG00000092909, ENSMUSG00000080708, Igsf21, ENSMUSG00000103366, Fam131c, Agmat, 4930455G09Rik, Gm13053, Tmem51, Tmem51os1, Kazn, Gm13039, Lrrc38, Dhrs3, Smarca5-ps, Gm13238, ENSMUSG00000093919, ENSMUSG00000082779,
Gm13135, ENSMUSG00000081179, Zfp933, Agtrap, Draxin, ENSMUSG00000086740, Dffa, Lzic, Nmnat1, Tnfrsf9, Gm23405, Thap3, Tnfrsf25, Gpr153, Ajap1, Smim1, Tprg1l, Arhgef16, Plch2, Mib2, Vwa1, Mxra8os, Acap3, Pusl1, Ube2j2,
Tnfrsf4, Gm16008, 9430015G10Rik, Noc2l, ENSMUSG00000105800, ENSMUSG00000065044, Wdr46-ps, Sri, Rundc3b, Abcb4, Tmem243, Elapor2, Gm15734, Pclo, Cacna2d1, Sema3c, Gnai1, Magi2, 4921504A21Rik, Gm43215, Srpk2, Gm43566, ENSMUSG00000086697, Gm55896, Nup42,
Kcnh2, ENSMUSG00000086769, Abcb8, ENSMUSG00000104190, Gbx1, Mir671, Crygn, Prkag2os1, Gm22656, 1700096K18Rik, ENSMUSG00000090671, ENSMUSG00000105422, Dpp6, Gm43611, Cnpy1, 9530036O11Rik, Mnx1, Gm43386, Garem2, 3110082J24Rik, Mapre3, ENSMUSG00000106229, Abhd1, Slc5a6, Atraid,
Slc30a3, Ucn, Mpv17, Ift172, Zfp512, ENSMUSG00000106950, AI839979, Gm43811, Gm43852, Gm2420, Slc5a1, ENSMUSG00000081618, ENSMUSG00000106896, Gm42867, Rgs12, Gm43791, Dok7, E130018O15Rik, Hmx1, ENSMUSG00000103608, Trmt44, Acox3, Htra3, Sh3tc1, Gm42507,
ENSMUSG00000088707, Evc, Msx1, Tmem128, Drd5, Slc2a9, Clnk, ENSMUSG00000107193, Gm7854, Gm43181, Gm42555, Cd38, Gm42983, Kcnip4, Ccdc149, Lgi2, 8030423F21Rik, Slc34a2, ENSMUSG00000090642, Sel1l3, Gm10441, Gm40304, Dthd1, Gm43837, ENSMUSG00000093029,
Tlr6, Gm42729, Pds5a, Gm43004, Rhoh, ENSMUSG00000106768, Gm43772, Gm43790, Apbb2, Limch1, ENSMUSG00000106832, ENSMUSG00000106925, Gm42466, Kctd8, ENSMUSG00000093129, Atp10d, Slc10a4-ps, Gm43499, Zar1-ps, 1700025M24Rik, Ociad1, Gm42732, Ociad2, ENSMUSG00000107272, Cwh43,
Spata18, Rasl11b, Chic2, Kit, Kdr, Exoc1, Spmap2l, Adgrl3, Epha5, Cenpc1, ENSMUSG00000106282, Gm24524, Jchain, Grsf1, Pf4, Parm1, Sdad1, Cxcl9, Nup54, Stbd1, Ccdc158, Shroom3, Mrpl1, Fras1, Fgf5,
Cfap299, Tmem150c, ENSMUSG00000098355, Cops4, ENSMUSG00000087786, Plac8, Hpse, Wdfy3, ENSMUSG00000106492, Spp1, Gm42793, Pkd2, Gm43855, Gbp8, Gbp4, Gbp11, ENSMUSG00000105826, Gm22557, Ephx4, Gm42902, 4930428O21Rik, Snord21, Gm22270, Ccdc18, Tmed5,
Tmem271rt, Cplx1, Dgkq, Crlf2, Zfp1007, ENSMUSG00000072762, Zfp932, ENSMUSG00000097863, Zfp605, Golga3, ENSMUSG00000086247, P2rx2, Fbrsl1, Gm42596, A630023P12Rik, Gm43118, Mn1, Miat, ENSMUSG00000099010, Cryba4, Myo18b, Wscd2, ENSMUSG00000085713, Coro1c, Ssh1,
Usp30, Alkbh2, Foxn4, Myo1h, Kctd10, Ube3b, Fam222a, Trpv4, Acads, Mlec, Cabp1, Pop5, Rnf10, Cox6a1, ENSMUSG00000107288, ENSMUSG00000107353, ENSMUSG00000094377, ENSMUSG00000096243, Cit, ENSMUSG00000090728, Gm13838, Gm43637, Gm3786, Vsig10, ENSMUSG00000072688,
Fbxo21, ENSMUSG00000088085, Med13l, Gm43785, Gm43051, Gm10390, Plbd2, Slc8b1, Gm15749, Gm42917, Gm43571, Gm15846, Gm43360, P2rx7, Camkk2, Gm43684, A930024E05Rik, Orai1, ENSMUSG00000106555, AI480526, Gm42907, Gm43797, Zcchc8, Hip1r, Mir7032,
Mphosph9, Mtrfr, Sbno1, ENSMUSG00000099144, Gm37415, Snrnp35, Rilpl1, Gm43034, Dnah10, ENSMUSG00000106082, Rflna, Gm43752, Glt1d1, Fzd10os, Fzd10, Mrps17, Chchd2l2, Ndufa12-ps, Sbds, Tyw1, Caln1, Auts2, Gtf2ird2, Gtf2i, ENSMUSG00000106691,
ENSMUSG00000072573, Limk1, Fkbp6, Nsun5, Mir7033, Ccl24, Rhbdd2, Dtx2, Rasa4, Prkrip1, ENSMUSG00000086220, ENSMUSG00000102415, Gm38082, ENSMUSG00000092402, ENSMUSG00000087244, Ap1s1, Srrt, Ephb4, Pop7, 9130604C24Rik, ENSMUSG00000106237, Gigyf1, Mospd3, ENSMUSG00000105408, Agfg2,
Zfp113, Ap4m1, Mcm7, Cnpy4, Taf6, Fam20c, Dnaaf5, ENSMUSG00000086873, Micall2, Psmg3, Gm26938, Papolb, ENSMUSG00000082308, Fscn1, ENSMUSG00000104836, Gm7291, Zfp853, Zdhhc4, ENSMUSG00000089889, Gm43397, ENSMUSG00000097287, Ccz1, ENSMUSG00000093856, Ocm, Bri3,
Gm15708, Smurf1, Wasf3, Mtif3, Lnx2, Polr1d, Gsx1, Cdx2, D5Ertd605e, Flt1, Mtus2, Gm15721, ENSMUSG00000106733, Medag, Tex26, Hsph1, N4bp2l1, ENSMUSG00000107387, Rfc3, Calcr, Bet1, Pon2, Sdhaf3, Gm26774, A430035B10Rik,
Ica1, Coxfa4, Phf14, Thsd7a, Gpr85, Gm36503, Tes, Gm15473, Cav1, Met, Capza2, ENSMUSG00000098767, ENSMUSG00000098525, Gm42852, Cftr, Lsm8, ENSMUSG00000106874, Kcnd2, Cped1, Fezf1, Tmem229a, Pot1a, Gcc1, Arf5, Prrt4,
Calu, Tspan33, Strip2, ENSMUSG00000087846, Zc3hc1, 1700012C14Rik, Klf14, Mir29b-1, Mir29a, Gm27019, Gm37728, Chchd3, Akr1b10, Gm13862, Cnot4, Dgki, Klrg2, Hipk2, Tbxas1, Slc37a3, Trbv2, Trbv3, Trbv4, Trbv12-1, Trbv12-2,
Trbv12-3, Trbv13-3, Trbv16, Trbv23, Trbv24, ENSMUSG00000104326, Gm27549, Gm44284, Epha1, Rny1, Zfp783, Zfp956, Lrrc61, Zfp775, Gimap6, Igf2bp3, Stk31, Gsdme, Cycs, 5430402O13Rik, Gm32479, Skap2, Gm44077, Hoxa1, Hotairm1,
ENSMUSG00000098537, Hoxa4, Hoxa5, Hoxa7, Mir196b, ENSMUSG00000098683, ENSMUSG00000098969, ENSMUSG00000102373, Gm24355, ENSMUSG00000081872, Jazf1, Gm16499, Tril, Scrn1, Mturn, Gm28402, Crhr2, Mindy4, Adcyap1r1, Ppm1k, Vopp1, Tigd2, Ccser1, ENSMUSG00000097924, Atoh1,
Hpgds, Tnip3, ENSMUSG00000088832, Gm31520, Mad2l1, Il12rb2, Il23r, Gm42889, Igkv2-137, Igkv10-96, Igkv10-95, Foxi3, Thnsl2, Gm44130, Reep1, Mrpl35, Polr1a, Gm26628, ENSMUSG00000108371, Atoh8, Rnf181, Retsat, Elmod3, Gm38114, Ctnna2,
Mrpl19, Gm44145, Gm17034, Loxl3, Dok1, Rtkn, Dctn1, Stambp, Nagk, Dysf, Cyp26b1, ENSMUSG00000081669, Spr-ps1, Emx1, Smyd5, Fbxo41, Nat8f4, Tprkb, Nat8f1, Add2, Tgfa, ENSMUSG00000101655, Snrnp27, 2610306M01Rik, Gm44417,
Gm44418, Antxr1, Gm44414, Aplf, E230015B07Rik, Gm45140, ENSMUSG00000108010, Gata2, Gm44204, Chst13, Klf15, Slc41a3, Gm44278, Wnt7a, ENSMUSG00000108804, Tmem43, Chchd4, Ccdc174, Gm44712, Fgd5, Adamts9, AY512915, Tmf1, Uba3, Frmd4b,
ENSMUSG00000088699, Gpr27, Prok2, Gm26748, Gm18422, Shq1, Gxylt2, Gm44439, Gm44101, Bhlhe40, 0610040F04Rik, Grm7, Gm20387, Thumpd3, Gm43868, Cpne9, Camk1, Rpusd3, Il17re, Creld1, Prrt3, Gm43912, Ghrl, Gm44033, Sec13,
Gm15083, Slc6a1, Vgll4, Tamm41, Syn2, ENSMUSG00000097486, Timp4, Pparg, Gm44079, Rpl32, Snora7a, Washc2, 9530062K07Rik, Gm44103, Alox5, Depp1, Rassf4, Rasgef1a, Ret, Zfp9, Ankrd26, Cacna1c, Adipor2, Erc1, Ccdc77,
Hdhd5, Cecr2, ENSMUSG00000093409, Atp6v1e1, Bcl2l13, Gm44260, Gm4651, Tuba8, Phc1, Gm16556, C3ar1, Pex5, Gm16567, Phb2, Emg1, Ptpn6, Grcc10, Rnu7, Lrrc23, Pianp, Mrpl51, Ncapd2, Tapbpl, 4930417O13Rik, Tuba3a,
Ltbr, Cd9, ENSMUSG00000101162, Fgf6, Tigar, Gm42738, ENSMUSG00000056771, Foxm1, Rhno1, ENSMUSG00000030363, Clec2h, Clec2f, Olr1, Tmem52b, Klrd1, Magohb, Gm44958, Ybx3, Gm18688, Etv6, Gm17088, ENSMUSG00000107728, Mansc1, Crebl2, Apold1,
Gm19434, ENSMUSG00000082691, Plbd1, Ptpro, Dera, Pde3a, ENSMUSG00000100707, Kcnj8, Gm7457, ENSMUSG00000072677, Sox5os3, Rassf8, ENSMUSG00000085658, Gm44086, Tm7sf3, Bmal2, Ppfibp1, Tmtc1, Etfbkmt, Amn1, Myadm, Mir935, Cacng6, 3300002P13Rik, Ndufa3,
Tfpt, Prpf31, Cnot3, Rps9, Pira12, Lilra6, 9430041J12Rik, Gm15931, Gm44877, Kmt5c, Il11, Isoc2b, Zfp579, Zfp524, Fiz1, Gm44973, Zfp865, Ccdc106, Zfp787, Gm45841, Gm36371, Zfp444, Zfp667, Zfp583, Gm20715,
Or2bd2, Zfp954, Gm44697, ENSMUSG00000109594, Zfp110, Zscan22, Ehd2, ENSMUSG00000109984, Bicra, Zfp541, Slc8a2, C5ar2, Bbc3, Gm45508, Npas1, Gm29443, Dmwd, Dmpk, Meiosin, Fbxo46, Qpctl, Snrpd2, Eml2, Mir330, Ppm1n,
Rtn2, ENSMUSG00000097266, Ercc1, Mir343, Klc3, A930016O22Rik, Gm23099, Trappc6a, Bloc1s3, Clasrp, Clptm1, Nectin2, Cblc, Gm44659, Zfp109, Zfp61, Kcnn4, Plaur, Irgq, Gm53033, Phldb3, Dmrtc2, Lypd4, Erfl, Cic,
Megf8, Tmem91, Cyp2s1, Gm46015, Cyp2t4, Coq8b, ENSMUSG00000087371, Hipk4, Zfp60, Eid2, Lrfn1, 1700028B04Rik, Nccrp1, Gm44699, Psmd8, Gm44632, Sipa1l3, Zfp30, Zfp14, Gm44872, Zfp146, Gm5113, ENSMUSG00000109049, Hcst, Aplp1,
Zbtb32, Cox6b1, Lsr, Fam187b, Scn1b, Gm12783, Gm12778, Gpi1, Gm44567, Lsm14a, ENSMUSG00000086184, ENSMUSG00000108732, Gm12781, Chst8, Gpatch1, Tshz3, Gm30684, 1600014C10Rik, ENSMUSG00000108332, ENSMUSG00000074903, AI987944, Gm17102, AW146154, Gm20449, 2610021A01Rik,
Zfp788, Siglecf, Cd33, Zfp819, Ctu1, ENSMUSG00000108783, Klk1b11, Gm45135, ENSMUSG00000095472, ENSMUSG00000096296, Clec11a, Nr1h2, Kcnc3, ENSMUSG00000109491, Vrk3, Zfp473, Akt1s1, Tbc1d17, Mir707, Pnkp, Fuz, Ap2a1, Rras, Prr12, Mir150,
ENSMUSG00000110279, Rps11, Pth2, Kcna7, Ntf5, ENSMUSG00000076036, Dhdh, ENSMUSG00000109632, Fut2b, Ca11, ENSMUSG00000109602, Kdelr1, Kcnj11, ENSMUSG00000109962, Kcnc1, ENSMUSG00000087298, Uevld, Gm14377, Mrgpra6, Mrgpra9, Mrgprx3-ps, Mrgpra1, E2f8, Gm2788, Gm44913,
Nell1, Svip, Cyfip1, Gabra5, Gabrb3, Peg12, Otud7a, 4930554H23Rik, Gm27252, Gm32633, Entrep2, Tjp1, Tm2d3, Pcsk6, Gm20684, Gm26827, Gm45080, Mir7057, Lrrk1, Gm44753, 4833412C05Rik, Igf1r, Fam169b, ENSMUSG00000086628, Arrdc4,
Gm44688, Mctp2, Gm44734, ENSMUSG00000087896, Mrps11, Mrpl46, Isg20, Acan, Gm26633, Polg, ENSMUSG00000108599, Mir9-3hg, Mir9-3, Gm37608, Gm45206, Unc45a, Hddc3, Gm45718, Gm10160, Hdgfl3, Bnc1, ENSMUSG00000052779, Adamtsl3, ENSMUSG00000084462, 4933406J10Rik,
ENSMUSG00000085080, Mesd, Gm49493, Arnt2, Fzd4, Me3, ENSMUSG00000092071, Hikeshi, Gm45222, Ccdc90b, Ankrd42, Gm37008, Gm26981, Rab30, Fam181b, ENSMUSG00000054061, Kctd21, Clns1a, Rsf1os2, Aqp11, Myo7a, Gm44980, Gm44934, Gm23479, Gm18943,
Slco2b1, Gm19182, ENSMUSG00000053360, Xrra1, Spcs2, ENSMUSG00000109002, Coa4, Plekhb1, Fam168a, Arhgef17, P2ry6, P2ry2, ENSMUSG00000109171, Inppl1, Anapc15, Lamtor1, Tomt, Gm45312, Rrm1, Or52k2, Trim68, Or52d1, Or52f1-ps1, Trim6, ENSMUSG00000052749,
Trim30c, Trim3, Taf10, Dchs1, Eif3f, Ric3, Lmo1, Gm23100, Zfp143, ENSMUSG00000073867, Wee1, Galnt18, Usp47, Rassf10, Cyp2r1, Smg1, 4930583K01Rik, Itpripl2, Gm45236, Gde1, Lyrm1, Dcun1d3, Crym, Gm9165, E130201H02Rik,
Mosmo, ENSMUSG00000097343, Plk1, ENSMUSG00000086942, Zkscan2, Hs3st4, Gm27040, Il4ra, Gsg1l, Mir7058, Lat, Nfatc2ip, Gm45141, Sh2b1, Gm25579, Bola2, Slx1b, Doc2a, Sez6l2, Asphd1, Pagr1b, ENSMUSG00000064429, AI467606, ENSMUSG00000000486, Zfp768,
Zfp764l1, Zfp764, Mir7060, Tmem265, Phkg2, Gm28198, Zfp629, Fbxl19, Setd1a, Pycard, Gm45205, ENSMUSG00000108437, Itgam, ENSMUSG00000108596, Itgax, Armc5, Mcmbp, Wdr11, Fgfr2, Ate1, Bub3, Chst15, Gm10584, ENSMUSG00000109137, Gm16764,
Lhpp, Gm15582, Zranb1, Ctbp2, Dhx32, Fank1, Foxi2, Gm45240, Mki67, Gm45278, Glrx3, Ppp2r2d, Mapk1ip1, Jakmip3, Lrrc27, Gm45328, Nkx6-2, Rpl21-ps13, Adgra1, Msx3, Or6ae1, Or6f2, Scart2, Or13a18, Zfp941,
Gm45785, Nlrp6, ENSMUSG00000110355, Hras, Lrrc56, Sct, Drd4, Pidd1, Rplp2, Cracr2b, Polr2l, Dusp8, ENSMUSG00000109958, Ifitm10, Kcnq1, Cdkn1c, Gm44732, Slc67a1, Phlda2, Gm23297, Cttn, Fgf3, Fgf15, ENSMUSG00000096999, Ccnd1,
Stxbp2, Prr36, Tnfsf13b, Irs2, Col4a1, Col4a2, ENSMUSG00000084783, Rab20, ENSMUSG00000096957, Cars2, Gm45592, ENSMUSG00000047935, ENSMUSG00000092656, Mcf2l, Mir9768, Cul4a, Pcid2, Lamp1, Adprhl1, Slc9d1, Dcun1d2, ENSMUSG00000107742, Gas6, Rasa3, Cdc16,
Fbxo25, Arhgef10, Agpat5, ENSMUSG00000083218, ENSMUSG00000098476, Thsd1, Ap3m2, ENSMUSG00000054822, Sfrp1, Adam32, Ash2l, Pomk, Zfp703, Rab11fip1, Adrb3, ENSMUSG00000109674, Unc5d, Rnf122, Tti2, Snord13, Nrg1, Rbpms, Gm9951, Gm29243, ENSMUSG00000110015,
Gm8291, Eri1, Gm38414, Lonrf1, Trmt9b, Dlc1, Tusc3, Slc7a2, Frg1, Cfap97, Wwc2, Tenm3, Aga, Vegfc, Asb5, Hand2os1, Galnt7, ENSMUSG00000110289, Mfap3l, ENSMUSG00000109930, Hpf1, Sh3rf1, Cbr4, Palld, Gm45345,
Klhl2, ENSMUSG00000110157, ENSMUSG00000086156, Zfp930, Zfp868, Borcs8, Rfxank, ENSMUSG00000079033, ENSMUSG00000109523, ENSMUSG00000110052, Fkbp8, Lsm4, Gm3336, Rab3a, Il12rb1, Kcnn1, ENSMUSG00000020887, Abhd8, Mvb12a, Fcho1, Zfp709, Fam32a, Calr3, ENSMUSG00000110446, Sin3b,
F2rl3, Hmgxb4, Rasd2, Lsm6, Zfp827, Gm30329, Hhip, Frem3, Inpp4b, Tbc1d9, ENSMUSG00000074228, Clgn, Ndufb7, Ptger1, Gm45778, Samd1, Mir8111, Gm37352, D8Ertd738e, Gadd45gip1, Rad23a, Calr, ENSMUSG00000087685, Farsa, Syce2,
ENSMUSG00000003812, Cbln1, Gm2694, Zfp423, Heatr3, ENSMUSG00000055968, Mir7071, Gm45496, Snx20, ENSMUSG00000090778, Irx3, Irx6, Lpcat2, ENSMUSG00000109669, Gnao1, Gm30606, Ccdc102a, Adgrg5, ENSMUSG00000070111, Drc7, Gm31036, Kifc3, Gm45854, Bean1, Terb1,
Nae1, Cbfb, ENSMUSG00000064494, Tradd, Fbxl8, Hsf4, Nol3, Exoc3l, Tmem208, Fbxl9, Hsd11b2, Pard6a, Acd, Nutf2, ENSMUSG00000110586, Gm45752, Dpep2, Esrp2, 1810019D21Rik, Slc7a6, Zfp90, Sntb2, Gm45900, Gm38042, Txnl4b,
Dhx38, Hp, Dhodh, Marveld3, Calb2, Mtss2, Cog4, Sf3b3, St3gal2, Exosc6, Rfwd3, Mir1957b, Adat1, Kars1, Terf2ip, Mon1b, Adamts18, Nudt7, Dynlrb2, Pkd1l2, Plcg2, Sdr42e1, Adad2, A330074K22Rik, 1700016A09Rik,
Clmb, Foxf1, ENSMUSG00000098560, Foxc2, Foxl1, ENSMUSG00000097097, Zcchc14, ENSMUSG00000077421, Banp, Gm27011, Zfp469, Gm38092, Dbndd1, Nup133, Gm45890, Galnt2, Arv1, Ttc13, Pcnx2, A730098A19Rik, Gm26759, Gm45805, Pard3, Nrp1, Mir1903,
Gm32856, Gm11168, Alkbh8, Casp1, Casp4, Birc3, Arhgap42, Mtmr2, 1700019J19Rik, Gm47564, ENSMUSG00000111097, Amotl1, Mre11a, Ankrd49, Panx1, Hephl1, Vstm5, Bkgd, Taf1d, Gm16568, Cep295, Deup1, Slc36a4, Or7h8, Or7e176,
Zfp26, Zfp846, Ubl5, Gm50491, Dnmt1, S1pr2, Icam1, Icam5, Atg4d, ENSMUSG00000110915, Qtrt1, Gm16853, Tmed1, Ldlr, ENSMUSG00000097155, ENSMUSG00000111446, Matcap2, Bmper, Dpy19l1, Gm47772, Tbx20, Gm48272, B3gat1, Gm48796, Gm48901,
Opcml, Ntm, Barx2, Gm39317, Gm38292, Fli1, Gm27240, ENSMUSG00000099025, ENSMUSG00000053889, Dcps, Pus3, Pknox2, Tmem218, Ccdc15, Robo3, Or8c9, Or8b3b, Vwa5a, Or8g2, Gm48127, Gm48129, Clmp, Gm16096, Jhy, Ubash3b,
ENSMUSG00000110981, ENSMUSG00000086360, 4930546K05Rik, ENSMUSG00000093745, Tlcd5, D630033O11Rik, C1qtnf5, Gm20444, Rnf26, Gm26737, Gm49380, Vps11, Slc37a4, Gm47205, Cxcr5, Gm47231, Gm47232, Gm48562, Ube4a, Mpzl3, Gm48840, Jaml, Il10ra, Fxyd6, Nxpe1-ps,
Zw10, ENSMUSG00000105991, ENSMUSG00000110916, Tex12, Dixdc1, Layn, Btg4, Pou2af1, Gm47828, ENSMUSG00000099213, Gm47957, Gm16380, Tnfaip8l3, Dmxl2, ENSMUSG00000110867, Dnaja4, Hykk, Chrna5, Pstpip1, Gm37842, Gm47175, Snx33, Snupn, Man2c1, Man2c1os,
Neil1, Sema7a, Insyn1, Hexa, Pkm, Larp6, ENSMUSG00000052143, ENSMUSG00000111180, 4933433G08Rik, Kif23, ENSMUSG00000088743, Paqr5, ENSMUSG00000110768, Snapc5, Megf11, Dpp8, Igdcc4, Igdcc3, ENSMUSG00000095738, Rasl12, Oaz2, Zfp609, Trip4, Snx1, Dapk2,
Ca12, ENSMUSG00000059237, Aph1c, Gm17098, Rab8b, Gm47110, Vps13c, B230323A14Rik, Foxb1, Bnip2, Gm28731, Fam81a, Myo1e, Ccnb2, Myzap, Gm38111, ENSMUSG00000077821, Gm37983, Mns1, Rfx7, 4930509E16Rik, Rab27a, Gm20649, Leo1, Tmod2,
Lysmd2, Gclc, Gm34829, ENSMUSG00000111423, Ddx43, ENSMUSG00000090724, ENSMUSG00000110856, Col12a1, Cox7a2, Senp6, Htr1b, Mei4, Lca5, Gm37307, Gm29164, ENSMUSG00000111757, Gm48832, Tpbg, ENSMUSG00000056031, Mrap2, Tbx18, Snx14, Bcl2a1d, Gm37560, Gm47410,
Rasgrf1, Ctsh, Adamts7, Gm37477, Plscr2, Plscr4, Slc9a9, Gm47168, Trpc1, Pls1, Tfdp2, ENSMUSG00000056418, Gm50488, Lrrc78, ENSMUSG00000101615, ENSMUSG00000100522, ENSMUSG00000084911, Copb2, ENSMUSG00000051074, Esyt3, Mras, Slc35g2, Gm38297, Ephb1, Ky,
Ryk, Trf, ENSMUSG00000085168, Tmem108, ENSMUSG00000100346, Pik3r4, Ppm1m, Tlr9, Acy1, Abhd14b, Gm28959, Rad54l2, Cacna2d2, Zmynd10, Hyal2, Gm9917, ENSMUSG00000102324, Uba7, Gm20661, 4930447F24Rik, Bsn, Gm37230, Gm37247, Gpx1, Usp4,
Usp19, ENSMUSG00000092915, Mir191, Wdr6, Gm38163, Ip6k2, Gm37714, ENSMUSG00000103785, Col7a1, Trex1, Nme6, ENSMUSG00000070282, Mir7089, Elp6, Scap, Nbeal2, ENSMUSG00000089082, Mlh1, Epm2aip1, Stac, ENSMUSG00000089718, Ubp1, Gm47950, Susd5, Dync1li1,
Cmtm7, Gpd1l, Osbpl10, Gm27002, Stt3b, Gadl1, Rbms3, ENSMUSG00000097240, Gm33460, Gm16295, Plcd1, Dlec1, Acaa1b, Gm47289, Acvr2b, Gorasp1, Ttc21a, Gm38642, ENSMUSG00000111498, Myrip, ENSMUSG00000082356, Entpd3, 5830454E08Rik, Gm18101, Ulk4,
ENSMUSG00000110863, Gm47097, Klhl40, Gm47108, Pomgnt2, ENSMUSG00000111873, 9530059O14Rik, Lars2, Ccr9, Slc6a20a, Gm17200, Ccr1l1, Ccr5, 2010315B03Rik, Shroom4, Usp27x, Gm14379, Flicr, Foxp3, Syp, Plp2, Wdr45, Pim2, Suv39h1, Wdr13,
Tbc1d25, Porcn, Xk, Rpgr, Gm14493, Atp6ap2, Gpr34, Fundc1, Gm14636, Slc9a7, Rp2, Ndufb11, Rbm10, Usp11, Syn1, Cfp, Slc25a43, Ube2a, Nkrf, C1galt1c1, Gm16383, ENSMUSG00000082005, Thoc2, Ocrl, Aifm1,
Rab33a, Zfp280c, Gpr119, Rbmx2, Mbnl3, Gpc3, ENSMUSG00000086173, Phf6, Plac1, Pabir2, Rtl8c, Zfp449, Smim10l2a, Gm2155, Ints6l, Mmgt1, ENSMUSG00000085808, Cd40lg, Arhgef6, Rbmx, Gpr101, ENSMUSG00000105367, Tmem185a, Atp2b3, Slc6a8,
Gm14817, L1cam, Arhgap4, Renbp, Hcfc1, Mecp2, Flna, Emd, Gm14846, Dnase1l1, Atp6ap1, ENSMUSG00000015290, Slc10a3, Fam3a, Rab39b, Gm25421, Dxz4, Pls3, Prkx, Pcyt1b, Zfx, Mir223hg, Pja1, Nalf2, Pdzd11,
Kif4, ENSMUSG00000085314, Gm14902, Slc7a3, Snx12, Foxo4, Il2rg, ENSMUSG00000092463, Gjb1, Ogt, Cxcr3, Nhsl2, Rtl5, Gm14848, Xist, Gm14860, ENSMUSG00000099287, ENSMUSG00000099126, Slc16a2, Rlim, Nexmif, Uprt, 5530601H04Rik, Fgf16, Tlr13,
Gpr174, Chmp1b2, Tent5d, Dach2, Cldn34c1, Nox1, Timm8a1, Btk, Morf4l2, BC065397, Rab9b, Zcchc18, Slc25a53, Prps1, Tsc22d3, Fam120c, A230072E10Rik, Hsd17b10, Ribc1, Smc1a, Rragb, Sat1, Acot9, Prdx4, Sms,
ENSMUSG00000081222, Pdha1, Rs1, Cdkl5, Nhs, Gm15201, Txlng, Syap1, Asb11, Gemin8, Gpm6b, Ofd1, Trappc2, Tlr7, Arhgap6, Gm15261, Asmt
